Gene set: GOBP_TISSUE_REGENERATION
Species: Homo sapiens
Database: MSigDB 2026.2.Hs, GO biological process
Description: tissue regeneration
Exact source: GO:0042246

Members (66):
- KLK6 (kallikrein related peptidase 6)
- DAG1 (dystroglycan 1)
- MIR29B1 (microRNA 29b-1)
- HDGFL2 (HDGF like 2)
- SELENON (selenoprotein N)
- NACA (nascent polypeptide associated complex subunit alpha)
- MSTN (myostatin)
- CCNB1 (cyclin B1)
- MYF6 (myogenic factor 6)
- TEC (tec protein tyrosine kinase)
- MYOD1 (myogenic differentiation 1)
- PTGFRN (prostaglandin F2 receptor inhibitor)
- RUNX1 (RUNX family transcription factor 1)
- CD9 (CD9 molecule)
- CDKN1A (cyclin dependent kinase inhibitor 1A)
- FGF10 (fibroblast growth factor 10)
- NINJ1 (ninjurin 1)
- YAP1 (Yes1 associated transcriptional regulator)
- APOA5 (apolipoprotein A5)
- CD81 (CD81 molecule)
- NOTCH1 (notch receptor 1)
- GATA4 (GATA binding protein 4)
- GAP43 (growth associated protein 43)
- LARGE1 (LARGE xylosyl- and glucuronyltransferase 1)
- APOD (apolipoprotein D)
- IGF1 (insulin like growth factor 1)
- MCUB (mitochondrial calcium uniporter dominant negative subunit beta)
- SPAAR (small regulatory polypeptide of amino acid response)
- MYMX (myomixer, myoblast fusion factor)
- DMD (dystrophin)
- XIRP1 (xin actin binding repeat containing 1)
- PTPN12 (protein tyrosine phosphatase non-receptor type 12)
- TMEM182 (transmembrane protein 182)
- MDK (midkine)
- SOX15 (SRY-box transcription factor 15)
- PTN (pleiotrophin)
- CCN3 (cellular communication network factor 3)
- AKIRIN1 (akirin 1)
- CD36 (CD36 molecule (CD36 blood group))
- MIR590 (microRNA 590)
- VPS54 (VPS54 subunit of GARP complex)
- EPPK1 (epiplakin 1)
- POSTN (periostin)
- CFLAR (CASP8 and FADD like apoptosis regulator)
- CDKN1B (cyclin dependent kinase inhibitor 1B)
- MUSTN1 (musculoskeletal, embryonic nuclear protein 1)
- DHH (desert hedgehog signaling molecule)
- NINJ2 (ninjurin 2)
- MYOZ1 (myozenin 1)
- P2RX5 (purinergic receptor P2X 5)
- ABHD17A (abhydrolase domain containing 17A, depalmitoylase)
- FZD9 (frizzled class receptor 9)
- PPARD (peroxisome proliferator activated receptor delta)
- ADAM15 (ADAM metallopeptidase domain 15)
- ERBB4 (erb-b2 receptor tyrosine kinase 4)
- COX8A (cytochrome c oxidase subunit 8A)
- IGFBP1 (insulin like growth factor binding protein 1)
- DUSP10 (dual specificity phosphatase 10)
- PPP3CA (protein phosphatase 3 catalytic subunit alpha)
- CPQ (carboxypeptidase Q)
- MAPK1 (mitogen-activated protein kinase 1)
- ASCL3 (achaete-scute family bHLH transcription factor 3)
- EYS (EGF-like photoreceptor maintenance factor)
- MIR199A1 (microRNA 199a-1)
- CAPN3 (calpain 3)
- ANXA1 (annexin A1)
